GO term: UCU codon-amino acid adaptor activity
Species: Drosophila melanogaster
Database: Gene Ontology annotations
Description: A triplet codon-amino acid adaptor activity that recognizes a UCU codon.
Identifier: GO:0033405
Synonyms: TCT codon-amino acid adaptor activity
Parent terms: is a triplet codon-amino acid adaptor activity
Aspect: molecular function
Evidence codes: ISM sequence model

Genes annotated directly (8):
- tRNA:Ser-AGA-2-4 (transfer RNA:Serine-AGA 2-4): enables, ISM PMID:26673694
- tRNA:Ser-AGA-2-3 (transfer RNA:Serine-AGA 2-3): enables, ISM PMID:26673694
- tRNA:Ser-AGA-2-2 (transfer RNA:Serine-AGA 2-2): enables, ISM PMID:26673694
- tRNA:Ser-AGA-3-2 (transfer RNA:Serine-AGA 3-2): enables, ISM PMID:26673694
- tRNA:Ser-AGA-1-1 (transfer RNA:Serine-AGA 1-1): enables, ISM PMID:26673694
- tRNA:Ser-AGA-3-1 (transfer RNA:Serine-AGA 3-1): enables, ISM PMID:26673694
- tRNA:Ser-AGA-2-5 (transfer RNA:Serine-AGA 2-5): enables, ISM PMID:26673694
- tRNA:Ser-AGA-2-1 (transfer RNA:Serine-AGA 2-1): enables, ISM PMID:26673694
